GO term: positive regulation of antigen processing and presentation of peptide antigen via MHC class II
Species: Homo sapiens
Database: Gene Ontology annotations
Description: Any process that activates or increases the frequency, rate, or extent of antigen processing and presentation of peptide antigen via MHC class II.
Identifier: GO:0002588
Synonyms: positive regulation of peptide antigen processing and presentation via MHC class II; up regulation of antigen processing and presentation of peptide antigen via MHC class II; up-regulation of antigen processing and presentation of peptide antigen via MHC class II; upregulation of antigen processing and presentation of peptide antigen via MHC class II
Parent terms: is a positive regulation of antigen processing and presentation of peptide or polysaccharide antigen via MHC class II; is a positive regulation of antigen processing and presentation of peptide antigen; is a regulation of antigen processing and presentation of peptide antigen via MHC class II
Regulates: positively regulates antigen processing and presentation of peptide antigen via MHC class II
Aspect: biological process
Evidence codes: IDA direct assay; IEA electronic annotation; ISS sequence or structural similarity

Genes annotated directly (2):
- PYCARD (PYD and CARD domain containing): involved in, ISS; IEA
- TREM2 (triggering receptor expressed on myeloid cells 2): involved in, IDA (occurs in myeloid dendritic cell) PMID:11602640
